Organism: Mus musculus
Source: CellMarker 2.0
Tissue: Embryo
Condition: normal

Marker genes (6):
- Aplnr (apelin receptor): single-cell sequencing (PMID 29973725)
- Dab2 (disabled 2, mitogen-responsive phosphoprotein): single-cell sequencing (PMID 29973725)
- Ephb4 (Eph receptor B4): single-cell sequencing (PMID 29973725)
- Nr2f2 (nuclear receptor subfamily 2, group F, member 2): single-cell sequencing (PMID 29973725)
- Nrp2 (neuropilin 2): single-cell sequencing (PMID 29973725)
- Tek (TEK receptor tyrosine kinase): reported as Tie-2; single-cell sequencing (PMID 29973725)

Cell type: Venous cell, Embryo
Papers: Single-cell analysis of early progenitor cells that build coronary arteries. Nature 2018 (PMID 29973725)
